Structure: skeletal joint
Species: Mus musculus
Database: Alliance of Genome Resources curated wild-type expression
Identifier: EMAPA:35456
Parent terms: part of articular system
Child terms with annotated genes: temporo-mandibular joint (12); fibrous joint (69); limb joint (131); cartilaginous joint (2); synovial joint (3); joint of  rib (1); intervertebral joint (236); joint of vertebral body (235); atlanto-occipital joint (1); joint of auditory ossicle (3)
Aspect: anatomical structure
Further genes annotated only to more specific terms: 409

Genes expressed here (8):
- Adamts10 (ADAM metallopeptidase with thrombospondin type 1 motif 10): (TS23, RNA in situ) PMID:15355968
- Cdon (cell adhesion associated, oncogene regulated): (TS26, RNA in situ) PMID:32319178; (TS22, RNA in situ) PMID:32319178
- Col5a2 (collagen, type V, alpha 2): (TS24, RNA in situ) PMID:1297453
- Col6a1 (collagen, type VI, alpha 1): (TS27, immunohistochemistry) PMID:8853993
- Edil3 (EGF-like repeats and discoidin I-like domains 3): (TS27, knock-in reporter) PMID:27505251; (TS25, knock-in reporter) PMID:27505251; 1 more
- Fam181b (family with sequence similarity 181, member B): (TS22, RNA in situ) PMID:26407640
- Fbn1 (fibrillin 1): (TS24, RNA in situ) PMID:7744963
- Kcnj15 (potassium inwardly-rectifying channel, subfamily J, member 15): (TS22, RNA in situ) PMID:10906485
